glomerular capillary formation (GO:0072104)
Mus musculus, miEAA, GO Annotations indirect mature

microRNAs (6):
mmu-miR-106b-5p, mmu-miR-124-3p, mmu-miR-17-5p, mmu-miR-206-3p, mmu-miR-20a-5p, mmu-miR-7a-5p
